Enlarged Gallbladder (MP:0009342)
Mus musculus, Enrichr library KOMP2 Mouse Phenotypes 2022

Set type: genes associated with a phenotype
Resource: https://www.mousephenotype.org/

Genes (17):
- Aim2 (absent in melanoma 2)
- Akap13 (A kinase anchor protein 13)
- Asic3 (acid-sensing ion channel 3)
- Cand1 (cullin associated and neddylation disassociated 1)
- Itch (itchy, E3 ubiquitin protein ligase)
- Lrrc17 (leucine rich repeat containing 17)
- Neurl4 (neuralized E3 ubiquitin protein ligase 4)
- Plcb4 (phospholipase C, beta 4)
- Rnf208 (ring finger protein 208)
- Rnf5 (ring finger protein 5)
- Shank1 (SH3 and multiple ankyrin repeat domains 1)
- Shisal1 (shisa like 1)
- Slc10a1 (solute carrier family 10 (sodium/bile acid cotransporter family), member 1)
- Slc15a5 (solute carrier family 15, member 5)
- Sox4 (SRY (sex determining region Y)-box 4)
- Tent4a (terminal nucleotidyltransferase 4A)
- Tmcc2 (transmembrane and coiled-coil domains 2)
